# ACVR1B

Organism: Homo sapiens
Source: miEAA, NPInter mature

microRNAs (65):
hsa-miR-182-3p hsa-miR-20b-3p hsa-miR-548x-3p hsa-miR-4266 hsa-miR-551b-3p hsa-miR-576-3p hsa-miR-556-3p hsa-miR-1283 hsa-miR-582-3p hsa-miR-513b-5p hsa-miR-4263 hsa-miR-106b-3p hsa-miR-326 hsa-miR-429 hsa-miR-153-3p hsa-miR-202-3p hsa-miR-767-3p hsa-miR-371a-3p hsa-miR-337-3p hsa-miR-497-3p hsa-miR-384 hsa-miR-93-3p hsa-miR-507 hsa-miR-200b-3p hsa-miR-519d-3p
hsa-miR-26b-3p hsa-miR-17-3p hsa-miR-3121-3p hsa-miR-1910-5p hsa-miR-583 hsa-miR-495-3p hsa-miR-5195-3p hsa-miR-145-3p hsa-miR-760 hsa-miR-20a-3p hsa-miR-448 hsa-miR-302c-3p hsa-miR-106a-3p hsa-miR-4257 hsa-miR-3163 hsa-miR-4314 hsa-miR-212-3p hsa-miR-5688 hsa-miR-493-3p hsa-miR-3155a hsa-miR-4294 hsa-miR-570-3p hsa-miR-656-3p hsa-miR-132-3p hsa-miR-484
hsa-miR-450b-3p hsa-miR-520c-3p hsa-miR-3126-3p hsa-miR-373-3p hsa-miR-150-3p hsa-miR-758-3p hsa-miR-330-3p hsa-miR-455-3p hsa-miR-32-3p hsa-miR-526b-3p hsa-miR-557 hsa-miR-508-3p hsa-miR-579-3p hsa-miR-200c-3p hsa-miR-520b-3p
